Set: GOBP_NEGATIVE_REGULATION_OF_PROTEIN_LOCALIZATION_TO_MITOCHONDRION
Species: Mus musculus
Database: MSigDB 2026.2.Mm, GO biological process
Description: negative regulation of protein localization to mitochondrion
Exact source: GO:1903748

Members (10):
Dnaja1, Nol3, Bag4, Bag3, Hsph1, Mapt, 4930550C14Rik, Siah3, Lrrk2, Sirt4
